HIF1AN
Homo sapiens, miEAA, NPInter mature

microRNAs (52):
hsa-miR-125a-3p hsa-miR-125b-1-3p hsa-miR-1286 hsa-miR-1305 hsa-miR-135a-5p hsa-miR-135b-3p hsa-miR-140-3p hsa-miR-184 hsa-miR-18a-3p hsa-miR-18b-3p hsa-miR-191-3p hsa-miR-193b-3p hsa-miR-199a-3p hsa-miR-199b-3p hsa-miR-214-3p hsa-miR-22-3p hsa-miR-23b-3p hsa-miR-24-2-5p hsa-miR-25-3p hsa-miR-302a-3p hsa-miR-302b-3p hsa-miR-302c-3p hsa-miR-302d-3p hsa-miR-302e hsa-miR-30a-3p
hsa-miR-30d-3p hsa-miR-30e-3p hsa-miR-31-3p hsa-miR-31-5p hsa-miR-320a-3p hsa-miR-320b hsa-miR-320c hsa-miR-320d hsa-miR-328-3p hsa-miR-372-3p hsa-miR-373-3p hsa-miR-4319 hsa-miR-4429 hsa-miR-4458 hsa-miR-4500 hsa-miR-455-3p hsa-miR-4735-3p hsa-miR-520a-3p hsa-miR-520b-3p hsa-miR-520c-3p hsa-miR-520d-3p hsa-miR-520e-3p hsa-miR-520f-3p hsa-miR-544b hsa-miR-581
hsa-miR-761 hsa-miR-98-5p
